MRPL11 (Homo sapiens): relations recorded in curated interaction databases

MRPL11 interacts with ABCB7 (BioGRID) [PMID 32877691]; ABT1 (BioGRID) [PMID 33961781]; ACAD9 (BioGRID) [PMID 32877691]; ACAT1 (BioGRID) [PMID 32877691]; ACOT1 (BioGRID) [PMID 32877691]; ACOT2 (BioGRID) [PMID 32877691]; AFG3L2 (BioGRID) [PMID 32877691]; AGTRAP (IntAct/BioGRID) [PMID 32296183]; ALAS1 (BioGRID) [PMID 32877691]; ALYREF (IntAct/BioGRID) [PMID 30833792, 32877691]; ANAPC15 (IntAct/BioGRID) [PMID 26496610]; ANGEL2 (BioGRID) [PMID 32877691]; APP (BioGRID) [PMID 21832049]; ARHGAP20 (IntAct/BioGRID) [PMID 32203420]; ATAD3A (IntAct) [PMID 22453275]; ATAD3B (IntAct) [PMID 22453275]; ATP5F1B (BioGRID) [PMID 32877691]; ATP5F1D (BioGRID) [PMID 32877691]; ATP5MF-PTCD1 (BioGRID) [PMID 32877691]; ATP5PB (BioGRID) [PMID 32877691]; ATP5PD (BioGRID) [PMID 32877691]; ATP5PF (BioGRID) [PMID 32877691]; ATP5PO (BioGRID) [PMID 32877691]; ATPAF1 (BioGRID) [PMID 32877691]; AURKAIP1 (IntAct/BioGRID) [PMID 29568061, 32737313].
MRPL11 interacts with BCS1L (BioGRID) [PMID 32877691]; BMI1 (IntAct/BioGRID) [PMID 34316702]; BTF3 (BioGRID) [PMID 33644029]; CAMK2A (IntAct/BioGRID) [PMID 32296183]; CAMK2B (IntAct/BioGRID) [PMID 25416956, 32296183]; CAMK2D (IntAct/BioGRID) [PMID 25416956, 31515488]; CAMK2G (IntAct/BioGRID) [PMID 32296183]; CAND1 (IntAct/BioGRID) [PMID 21145461]; CARS2 (BioGRID) [PMID 32877691]; CCDC172 (IntAct/BioGRID) [PMID 32296183]; CCNF (BioGRID) [PMID 33729478]; CDK5RAP1 (BioGRID) [PMID 32877691]; CENPV (BioGRID) [PMID 32877691]; CFTR (IntAct/BioGRID) [PMID 26618866]; CHCHD1 (IntAct) [PMID 32737313]; CLEC4D (BioGRID) [PMID 34709727]; CLEC4E (BioGRID) [PMID 34709727]; CLPP (BioGRID) [PMID 32877691]; CLPX (BioGRID) [PMID 32877691]; CMAS (BioGRID) [PMID 32877691]; COPS5 (IntAct/BioGRID) [PMID 21145461]; COX14 (IntAct/BioGRID) [PMID 29568061]; COX5A (BioGRID) [PMID 32877691]; CRYAB (IntAct/BioGRID) [PMID 25416956]; CS (BioGRID) [PMID 32877691].
MRPL11 interacts with CSRP3 (BioGRID) [PMID 33961781]; CTCF (IntAct/BioGRID) [PMID 34591612]; CTSL (BioGRID) [PMID 34709727]; CUL1 (IntAct/BioGRID) [PMID 21145461]; CUL3 (IntAct/BioGRID) [PMID 21145461]; CYLD (BioGRID) [PMID 27591049]; DAP3 (IntAct/BioGRID) [PMID 32737313, 32877691]; DBT (BioGRID) [PMID 32877691]; DDRGK1 (BioGRID) [PMID 32807901]; DDX28 (BioGRID) [PMID 22939629, 32877691]; DDX50 (BioGRID) [PMID 32877691]; DDX54 (BioGRID) [PMID 32877691]; DHTKD1 (BioGRID) [PMID 32877691]; DHX30 (BioGRID) [PMID 32877691]; DLAT (BioGRID) [PMID 32877691]; DLD (BioGRID) [PMID 22939629]; DLST (BioGRID) [PMID 32877691]; DPP4 (BioGRID) [PMID 34709727]; E2F4 (BioGRID) [PMID 35253629]; EARS2 (BioGRID) [PMID 32877691]; EBNA1BP2 (BioGRID) [PMID 32877691]; ECHS1 (BioGRID) [PMID 32877691]; ECI2 (BioGRID) [PMID 32877691]; ECSIT (BioGRID) [PMID 32877691]; EFTUD2 (BioGRID) [PMID 28515276].
MRPL11 interacts with ELAC2 (BioGRID) [PMID 32877691]; ELF1 (IntAct/BioGRID) [PMID 35140242]; ERAL1 (BioGRID) [PMID 32877691]; ERCC6 (BioGRID) [PMID 31722399]; ERGIC1 (BioGRID) [PMID 22939629]; ESR2 (BioGRID) [PMID 29509190]; ETFA (BioGRID) [PMID 32877691]; ETFB (BioGRID) [PMID 32877691]; ETV3 (IntAct/BioGRID) [PMID 35140242]; ETV4 (IntAct/BioGRID) [PMID 35140242]; FASTKD2 (BioGRID) [PMID 32877691]; FBXW7 (BioGRID) [PMID 33658012]; FECH (BioGRID) [PMID 32877691]; FKBP8 (BioGRID) [PMID 22939629]; FOXA1 (BioGRID) [PMID 30572598]; FSD2 (IntAct/BioGRID) [PMID 25416956, 32296183]; GADD45GIP1 (IntAct/BioGRID) [PMID 22939629, 25278503, 28892042, 32737313, 32877691, 33961781]; GARS1 (BioGRID) [PMID 32877691]; GATB (BioGRID) [PMID 32877691]; GFM1 (IntAct/BioGRID) [PMID 32737313, 32877691]; GLS (BioGRID) [PMID 32877691]; GLUD1 (BioGRID) [PMID 32877691]; GOLGA6L9 (IntAct/BioGRID) [PMID 32296183]; GRSF1 (BioGRID) [PMID 23473034, 32877691]; GTPBP10 (BioGRID) [PMID 32877691].
MRPL11 interacts with GTPBP6 (BioGRID) [PMID 32877691]; GUF1 (BioGRID) [PMID 32877691]; H1-7 (BioGRID) [PMID 33961781]; H2BC9 (IntAct/BioGRID) [PMID 30021884]; HADH (BioGRID) [PMID 32877691]; HADHA (BioGRID) [PMID 32877691]; HARS2 (BioGRID) [PMID 32877691]; HEXIM1 (BioGRID) [PMID 29845934]; HINT2 (BioGRID) [PMID 32877691]; HMBOX1 (IntAct/BioGRID) [PMID 25416956]; HMGA1 (BioGRID) [PMID 32877691]; HNF4A (BIND) [PMID 14988562]; HNRNPA1 (BioGRID) [PMID 25324306]; HNRNPAB (BioGRID) [PMID 32877691]; HNRNPDL (BioGRID) [PMID 32877691]; HNRNPL (BioGRID) [PMID 32877691]; HNRNPUL1 (BioGRID) [PMID 32877691]; HOMEZ (IntAct/BioGRID) [PMID 25416956, 32296183]; HSPE1 (BioGRID) [PMID 32877691]; IARS2 (BioGRID) [PMID 32877691]; IBA57 (BioGRID) [PMID 32877691]; IFITM1 (BioGRID) [PMID 34709727]; IFITM3 (BioGRID) [PMID 34709727]; ILF3 (BioGRID) [PMID 22939629]; INS (BioGRID) [PMID 32457219].
MRPL11 interacts with JAKMIP1 (IntAct/BioGRID) [PMID 32296183]; JAKMIP2 (IntAct/BioGRID) [PMID 25416956]; KGD4 (BioGRID) [PMID 32877691]; KLF12 (IntAct/BioGRID) [PMID 35140242]; KLF6 (IntAct/BioGRID) [PMID 35140242]; KLF9 (IntAct/BioGRID) [PMID 35140242]; KRT40 (IntAct/BioGRID) [PMID 25416956]; LARP7 (BioGRID) [PMID 26725010, 29845934]; LARS2 (BioGRID) [PMID 32877691]; LETM1 (BioGRID) [PMID 32877691]; LHX1 (IntAct/BioGRID) [PMID 35140242]; LHX2 (IntAct/BioGRID) [PMID 35140242]; LHX4 (IntAct/BioGRID) [PMID 35140242]; LIN28A (IntAct/BioGRID) [PMID 33961781, 34816099]; LRP2 (BioGRID) [PMID 32877691]; LRPPRC (BioGRID) [PMID 32877691]; LRRK2 (BioGRID) [PMID 31046837]; LUC7L (BioGRID) [PMID 32877691]; LYRM4 (BioGRID) [PMID 32877691]; LYRM7 (BioGRID) [PMID 32877691]; MAFB (BioGRID) [PMID 31822558]; MALSU1 (IntAct/BioGRID) [PMID 28892042, 33961781]; MAP4K2 (BioGRID) [PMID 32640226]; MAP4K3 (BioGRID) [PMID 32640226]; MAST1 (IntAct/BioGRID) [PMID 32707033].
MRPL11 interacts with MDH2 (BioGRID) [PMID 32877691]; ME2 (BioGRID) [PMID 32877691]; METTL17 (BioGRID) [PMID 32877691]; MGME1 (BioGRID) [PMID 32877691]; MGST3 (IntAct) [PMID 29568061]; MIEF1 (IntAct) [PMID 28892042]; MMAB (BioGRID) [PMID 32877691]; MOV10 (BioGRID) [PMID 22658674]; MPV17 (BioGRID) [PMID 22939629]; MRM1 (BioGRID) [PMID 29568061]; MRM3 (BioGRID) [PMID 32877691]; MRPL1 (BioGRID) [PMID 22939629, 32877691]; MRPL10 (IntAct/BioGRID) [PMID 22939629, 25278503, 28514442, 28892042, 32737313, 32877691 and 1 more]; MRPL12 (IntAct/BioGRID) [PMID 22939629, 32737313, 32877691, 33961781]; MRPL13 (IntAct/BioGRID) [PMID 22939629, 25278503, 28892042, 32737313, 32877691, 33961781]; MRPL14 (IntAct/BioGRID) [PMID 25278503, 28892042, 32737313, 32877691]; MRPL15 (IntAct/BioGRID) [PMID 22939629, 25278503, 28892042, 32737313, 32877691]; MRPL16 (IntAct/BioGRID) [PMID 22939629, 25278503, 28892042, 32737313, 32877691, 35831314]; MRPL17 (IntAct/BioGRID) [PMID 25278503, 28892042, 32737313, 32877691]; MRPL18 (IntAct/BioGRID) [PMID 25278503, 28892042, 32877691, 33961781]; MRPL19 (IntAct/BioGRID) [PMID 22939629, 25278503, 28892042, 32737313, 32877691]; MRPL2 (IntAct/BioGRID) [PMID 22939629, 25278503, 28892042, 32737313, 32877691, 33961781]; MRPL20 (IntAct/BioGRID) [PMID 25278503, 28892042, 32737313, 32877691]; MRPL21 (IntAct/BioGRID) [PMID 25278503, 28892042, 32737313, 32877691]; MRPL22 (IntAct/BioGRID) [PMID 25278503, 28892042, 32877691].
MRPL11 interacts with MRPL23 (IntAct/BioGRID) [PMID 25278503, 28892042, 32737313, 32877691, 33961781]; MRPL24 (IntAct/BioGRID) [PMID 25278503, 28892042, 32737313, 32877691]; MRPL27 (IntAct/BioGRID) [PMID 25278503, 28892042, 32737313, 32877691, 33961781]; MRPL28 (IntAct/BioGRID) [PMID 25278503, 28892042, 32737313, 32877691, 33961781]; MRPL3 (IntAct/BioGRID) [PMID 25278503, 28892042, 32737313, 32877691, 35831314]; MRPL30 (IntAct/BioGRID) [PMID 25278503, 28892042, 32737313, 32877691, 33961781]; MRPL32 (IntAct/BioGRID) [PMID 22939629, 25278503, 28892042, 32737313, 32877691]; MRPL33 (IntAct) [PMID 25278503, 28892042, 32737313]; MRPL34 (IntAct) [PMID 25278503, 28892042, 32737313]; MRPL35 (IntAct) [PMID 25278503, 28892042, 32737313]; MRPL36 (IntAct) [PMID 25278503, 28892042, 32737313]; MRPL37 (IntAct/BioGRID) [PMID 25278503, 26186194, 28514442, 28892042, 32737313, 32877691 and 1 more]; MRPL38 (IntAct/BioGRID) [PMID 22939629, 25278503, 28892042, 32737313, 32877691]; MRPL39 (IntAct/BioGRID) [PMID 22939629, 25278503, 26186194, 28514442, 28892042, 32737313 and 3 more]; MRPL4 (IntAct/BioGRID) [PMID 25278503, 26186194, 28514442, 28892042, 32737313, 32877691 and 1 more]; MRPL40 (IntAct/BioGRID) [PMID 22939629, 25278503, 28892042, 32737313, 32877691]; MRPL41 (IntAct/BioGRID) [PMID 25278503, 28514442, 28892042, 32737313, 32877691, 33961781]; MRPL42 (IntAct/BioGRID) [PMID 25278503, 28514442, 28892042, 32737313, 32877691, 33961781]; MRPL43 (IntAct/BioGRID) [PMID 25278503, 28892042, 32737313, 32877691]; MRPL44 (IntAct/BioGRID) [PMID 25278503, 28892042, 32737313, 32877691]; MRPL45 (IntAct/BioGRID) [PMID 22939629, 25278503, 28892042, 32737313, 32877691]; MRPL46 (IntAct/BioGRID) [PMID 25278503, 28892042, 32737313, 32877691, 33961781]; MRPL47 (IntAct/BioGRID) [PMID 25278503, 26186194, 28514442, 28892042, 32737313, 32877691 and 1 more]; MRPL48 (IntAct/BioGRID) [PMID 25278503, 28892042, 32737313, 32877691]; MRPL49 (IntAct/BioGRID) [PMID 25278503, 28892042, 32737313, 32877691].
MRPL11 interacts with MRPL50 (IntAct/BioGRID) [PMID 25278503, 28514442, 28892042, 32737313, 32877691, 33961781]; MRPL51 (IntAct/BioGRID) [PMID 25278503, 28892042, 32737313, 32877691, 33961781]; MRPL52 (IntAct/BioGRID) [PMID 25278503, 28892042, 32877691, 33961781]; MRPL53 (IntAct/BioGRID) [PMID 25278503, 28892042, 32737313, 32877691, 33961781]; MRPL54 (IntAct/BioGRID) [PMID 28892042, 32296183, 32737313, 32877691, 35831314]; MRPL55 (IntAct/BioGRID) [PMID 28892042, 32737313, 32877691]; MRPL57 (IntAct) [PMID 25278503, 28892042, 32737313]; MRPL58 (IntAct/BioGRID) [PMID 20186120, 25278503, 28892042, 32737313, 32877691]; MRPL9 (IntAct/BioGRID) [PMID 22939629, 25278503, 28892042, 32737313, 32877691]; MRPS10 (IntAct/BioGRID) [PMID 32737313, 32877691]; MRPS11 (IntAct/BioGRID) [PMID 32737313, 32877691]; MRPS12 (IntAct) [PMID 32737313]; MRPS14 (IntAct/BioGRID) [PMID 32737313, 32877691]; MRPS15 (IntAct/BioGRID) [PMID 32737313, 32877691]; MRPS16 (IntAct/BioGRID) [PMID 32737313, 32877691]; MRPS17 (IntAct/BioGRID) [PMID 32737313, 32877691]; MRPS18A (IntAct/BioGRID) [PMID 25278503, 28892042, 32737313, 32877691]; MRPS18B (IntAct/BioGRID) [PMID 32737313, 32877691]; MRPS18C (IntAct/BioGRID) [PMID 32737313, 32877691]; MRPS2 (IntAct/BioGRID) [PMID 32737313, 32877691]; MRPS21 (IntAct) [PMID 32737313]; MRPS22 (IntAct/BioGRID) [PMID 32737313, 32877691]; MRPS23 (IntAct/BioGRID) [PMID 32737313, 32877691]; MRPS24 (IntAct/BioGRID) [PMID 32737313, 32877691]; MRPS25 (IntAct/BioGRID) [PMID 32737313, 32877691].
MRPL11 interacts with MRPS26 (IntAct/BioGRID) [PMID 32737313, 32877691]; MRPS27 (IntAct/BioGRID) [PMID 32737313, 32877691]; MRPS28 (IntAct/BioGRID) [PMID 32737313, 32877691]; MRPS30 (IntAct/BioGRID) [PMID 25278503, 26186194, 28514442, 28892042, 32737313, 32877691 and 1 more]; MRPS31 (IntAct/BioGRID) [PMID 32737313, 32877691]; MRPS33 (IntAct/BioGRID) [PMID 32737313, 32877691]; MRPS34 (IntAct/BioGRID) [PMID 32737313, 32877691]; MRPS35 (IntAct/BioGRID) [PMID 32737313, 32877691]; MRPS5 (IntAct/BioGRID) [PMID 32737313, 32877691]; MRPS6 (IntAct/BioGRID) [PMID 32737313, 32877691]; MRPS7 (IntAct/BioGRID) [PMID 32737313, 32877691]; MRPS9 (IntAct/BioGRID) [PMID 32737313, 32877691]; MTDH (IntAct/BioGRID) [PMID 34591612]; MTERF3 (BioGRID) [PMID 32877691]; MTG1 (BioGRID) [PMID 32877691]; MTG2 (BioGRID) [PMID 32877691]; MTIF2 (BioGRID) [PMID 32877691]; MTNAP1 (BioGRID) [PMID 32877691]; MTPAP (BioGRID) [PMID 32877691]; MTUS2 (IntAct/BioGRID) [PMID 27107012, 32296183]; MYC (BioGRID) [PMID 35013218]; MYCN (BioGRID) [PMID 35013218]; NDUFA12 (BioGRID) [PMID 32877691]; NDUFA2 (BioGRID) [PMID 32877691]; NDUFA5 (BioGRID) [PMID 32877691].
MRPL11 interacts with NDUFA6 (BioGRID) [PMID 32877691]; NDUFA7 (BioGRID) [PMID 32877691]; NDUFA9 (BioGRID) [PMID 32877691]; NDUFAB1 (IntAct/BioGRID) [PMID 26344197, 28892042, 32877691]; NDUFAF1 (BioGRID) [PMID 32877691]; NDUFAF2 (BioGRID) [PMID 32877691]; NDUFAF3 (BioGRID) [PMID 32877691]; NDUFAF4 (BioGRID) [PMID 32877691]; NDUFS1 (BioGRID) [PMID 32877691]; NDUFS2 (BioGRID) [PMID 32877691]; NDUFS3 (BioGRID) [PMID 32877691]; NDUFS4 (BioGRID) [PMID 32877691]; NDUFS6 (BioGRID) [PMID 32877691]; NDUFS7 (BioGRID) [PMID 32877691]; NDUFS8 (BioGRID) [PMID 32877691]; NDUFV1 (BioGRID) [PMID 32877691]; NDUFV2 (BioGRID) [PMID 32877691]; NDUFV3 (BioGRID) [PMID 32877691]; NFS1 (BioGRID) [PMID 32877691]; NFX1 (BioGRID) [PMID 31059266]; NGRN (BioGRID) [PMID 32877691]; NIPSNAP1 (BioGRID) [PMID 32877691]; NME4 (BioGRID) [PMID 32877691]; NNT (BioGRID) [PMID 32877691]; NOA1 (BioGRID) [PMID 32877691].
MRPL11 interacts with NPM1 (BioGRID) [PMID 23402259]; NT5DC2 (BioGRID) [PMID 32877691]; NUDT19 (BioGRID) [PMID 32877691]; OGDH (BioGRID) [PMID 32877691]; ORC1 (IntAct/BioGRID) [PMID 26496610]; PAIP2B (BioGRID) [PMID 33961781]; PAM16 (BioGRID) [PMID 32877691]; PDCL (IntAct/BioGRID) [PMID 32296183]; PDE12 (BioGRID) [PMID 32877691]; PDHA1 (BioGRID) [PMID 32877691]; PDHB (BioGRID) [PMID 32877691]; PDHX (BioGRID) [PMID 32877691]; PDK3 (BioGRID) [PMID 32877691]; PDPR (BioGRID) [PMID 32877691]; PHB1 (BioGRID) [PMID 27025967, 32877691]; PHB2 (BioGRID) [PMID 32877691]; PLEKHA4 (BioGRID) [PMID 31091453]; PNMA1 (IntAct/BioGRID) [PMID 25416956, 32296183]; PNPT1 (BioGRID) [PMID 32877691]; POLDIP2 (BioGRID) [PMID 32877691]; POLG (BioGRID) [PMID 32877691]; POLR3A (BioGRID) [PMID 26344197]; POLRMT (BioGRID) [PMID 32877691]; PPIF (BioGRID) [PMID 32877691]; PREPL (BioGRID) [PMID 32877691].
MRPL11 interacts with PRORP (BioGRID) [PMID 32877691]; PTCD3 (IntAct/BioGRID) [PMID 32737313, 32877691]; PTEN (BioGRID) [PMID 32249768]; PYCR1 (BioGRID) [PMID 32877691]; PYCR2 (BioGRID) [PMID 32877691]; QRSL1 (BioGRID) [PMID 32877691]; RANBP9 (BioGRID) [PMID 35833506]; RARA (BioGRID) [PMID 23402259]; RASA1 (IntAct/BioGRID) [PMID 31980649]; RBFA (BioGRID) [PMID 32877691]; RBM39 (BioGRID) [PMID 28302793]; RBMS2 (BioGRID) [PMID 33961781]; RBMX (BioGRID) [PMID 32877691]; RC3H1 (BioGRID) [PMID 30209976]; RC3H2 (BioGRID) [PMID 30209976]; RCC1L (BioGRID) [PMID 32877691]; RECQL4 (BioGRID) [PMID 29229926]; REST (BioGRID) [PMID 27976729]; RIOK1 (BioGRID) [PMID 21081503]; RNF2 (BioGRID) [PMID 24457600]; RPL10 (BioGRID) [PMID 33961781]; RPL13 (BioGRID) [PMID 33961781]; RPL13A (BioGRID) [PMID 33961781]; RPL19 (BioGRID) [PMID 33961781]; RPL27A (BioGRID) [PMID 33961781].
MRPL11 interacts with RPL35 (BioGRID) [PMID 33961781]; RPL37 (BioGRID) [PMID 33961781]; RPL6 (BioGRID) [PMID 33961781]; RPN2 (BioGRID) [PMID 36168628]; RPS27A (BioGRID) [PMID 32877691]; RPS5 (BioGRID) [PMID 26344197]; RPS6 (IntAct/BioGRID) [PMID 29568061]; RPS8 (IntAct/BioGRID) [PMID 28514442, 33961781]; RPUSD4 (BioGRID) [PMID 32877691]; RRS1 (BioGRID) [PMID 32877691]; RTN4IP1 (BioGRID) [PMID 32877691]; SAMM50 (BioGRID) [PMID 22939629]; SHMT2 (BioGRID) [PMID 32877691]; SLC16A9 (IntAct/BioGRID) [PMID 25416956]; SLC30A9 (BioGRID) [PMID 32877691]; SLIRP (BioGRID) [PMID 32877691]; SMG7 (BioGRID) [PMID 29395067]; SNIP1 (BioGRID) [PMID 35945219]; SNRNP70 (BioGRID) [PMID 29802200]; SOX15 (IntAct/BioGRID) [PMID 35140242]; SOX17 (IntAct/BioGRID) [PMID 35140242]; SOX2 (IntAct/BioGRID) [PMID 34732716, 35140242]; SP7 (IntAct/BioGRID) [PMID 35140242]; SRP54 (BioGRID) [PMID 35271311]; SRSF3 (BioGRID) [PMID 33961781].
MRPL11 interacts with SRSF4 (BioGRID) [PMID 33961781]; SSBP1 (IntAct/BioGRID) [PMID 22453275, 22939629]; STOML2 (BioGRID) [PMID 32877691]; STX2 (IntAct/BioGRID) [PMID 32296183]; SUCLA2 (BioGRID) [PMID 32877691]; SUPV3L1 (BioGRID) [PMID 32877691]; TACO1 (BioGRID) [PMID 32877691]; TAX1BP1 (IntAct/BioGRID) [PMID 25416956, 32296183]; TEFM (BioGRID) [PMID 32877691]; TFAM (IntAct) [PMID 22453275]; TFCP2 (IntAct/BioGRID) [PMID 25416956]; TFIP11 (IntAct/BioGRID) [PMID 32296183]; TGOLN2 (IntAct/BioGRID) [PMID 29568061]; THAP1 (IntAct/BioGRID) [PMID 25416956, 31515488]; THEM4 (BioGRID) [PMID 32877691]; THG1L (BioGRID) [PMID 32877691]; TIMM44 (BioGRID) [PMID 32877691]; TLX3 (IntAct/BioGRID) [PMID 35140242]; TMEM177 (BioGRID) [PMID 22939629]; TMPRSS11B (BioGRID) [PMID 34709727]; TMPRSS2 (BioGRID) [PMID 34709727]; TOP3B (BioGRID) [PMID 34709727]; TRIM28 (BioGRID) [PMID 29955894]; TRIM67 (BioGRID) [PMID 36215168]; TRIP4 (BioGRID) [PMID 27684187].
MRPL11 interacts with TRMT10C (BioGRID) [PMID 32877691]; TRMT61B (IntAct/BioGRID) [PMID 29568061, 32877691]; TRUB2 (BioGRID) [PMID 32877691]; TUFM (BioGRID) [PMID 22939629]; TWNK (BioGRID) [PMID 32877691]; UFL1 (BioGRID) [PMID 32807901]; UQCC1 (BioGRID) [PMID 32877691]; VARS2 (BioGRID) [PMID 32877691]; VPS52 (IntAct/BioGRID) [PMID 25416956]; VWA8 (BioGRID) [PMID 32877691]; WDR5 (IntAct/BioGRID) [PMID 27705803]; YBX1 (BioGRID) [PMID 33961781]; YBX2 (BioGRID) [PMID 33961781]; ZBTB14 (IntAct/BioGRID) [PMID 32296183]; ZBTB2 (IntAct/BioGRID) [PMID 32296183]; ZBTB8A (IntAct/BioGRID) [PMID 32296183]; ZC3H18 (BioGRID) [PMID 29298432]; ZC3H3 (BioGRID) [PMID 33961781]; ZNF438 (IntAct/BioGRID) [PMID 32296183]; ZNF526 (IntAct/BioGRID) [PMID 32296183]; ZNF746 (BioGRID) [PMID 25315684]; ZRANB1 (BioGRID) [PMID 35944360].
MRPL11 is in a complex with DAP3 (CORUM) [PMID 14681386]; GADD45GIP1 (IntAct) [PMID 14681455, 25838379, 26789594, 27023846]; KGD4 (CORUM) [PMID 14681386]; LACTB (CORUM) [PMID 14681386]; MRPL1 (IntAct/CORUM) [PMID 14681386, 14681455, 25838379, 26789594, 27023846]; MRPL10 (IntAct/CORUM) [PMID 14681386, 14681455, 25838379, 26789594, 27023846]; MRPL12 (IntAct/CORUM) [PMID 14681386, 14681455, 25838379, 26789594, 27023846]; MRPL13 (IntAct/CORUM) [PMID 14681386, 14681455, 25838379, 26789594, 27023846]; MRPL14 (IntAct/CORUM) [PMID 14681386, 14681455, 25838379, 26789594, 27023846]; MRPL15 (IntAct/CORUM) [PMID 14681386, 14681455, 25838379, 26789594, 27023846]; MRPL16 (IntAct/CORUM) [PMID 14681386, 14681455, 25838379, 26789594, 27023846]; MRPL17 (IntAct/CORUM) [PMID 14681386, 14681455, 25838379, 26789594, 27023846]; MRPL18 (IntAct/CORUM) [PMID 14681386, 14681455, 25838379, 26789594, 27023846]; MRPL19 (IntAct/CORUM) [PMID 14681386, 14681455, 25838379, 26789594, 27023846]; MRPL2 (IntAct/CORUM) [PMID 14681386, 14681455, 25838379, 26789594, 27023846]; MRPL20 (IntAct/CORUM) [PMID 14681386, 14681455, 25838379, 26789594, 27023846]; MRPL21 (IntAct/CORUM) [PMID 14681386, 14681455, 25838379, 26789594, 27023846]; MRPL22 (IntAct/CORUM) [PMID 14681386, 14681455, 25838379, 26789594, 27023846]; MRPL23 (IntAct/CORUM) [PMID 14681386, 14681455, 25838379, 26789594, 27023846]; MRPL24 (IntAct/CORUM) [PMID 14681386, 14681455, 25838379, 26789594, 27023846]; MRPL27 (IntAct/CORUM) [PMID 14681386, 14681455, 25838379, 26789594, 27023846]; MRPL28 (IntAct/CORUM) [PMID 14681386, 14681455, 25838379, 26789594, 27023846]; MRPL3 (IntAct/CORUM) [PMID 14681386, 14681455, 25838379, 26789594, 27023846]; MRPL30 (IntAct/CORUM) [PMID 14681386, 14681455, 25838379, 26789594, 27023846]; MRPL32 (IntAct/CORUM) [PMID 14681386, 14681455, 25838379, 26789594, 27023846].
MRPL11 is in a complex with MRPL33 (IntAct/CORUM) [PMID 14681386, 14681455, 25838379, 26789594, 27023846]; MRPL34 (IntAct/CORUM) [PMID 14681386, 14681455, 25838379, 26789594, 27023846]; MRPL35 (IntAct/CORUM) [PMID 14681386, 14681455, 25838379, 26789594, 27023846]; MRPL36 (IntAct/CORUM) [PMID 14681386, 14681455, 25838379, 26789594, 27023846]; MRPL37 (IntAct/CORUM) [PMID 14681386, 14681455, 25838379, 26789594, 27023846]; MRPL38 (IntAct/CORUM) [PMID 14681386, 14681455, 25838379, 26789594, 27023846]; MRPL39 (IntAct/CORUM) [PMID 14681386, 14681455, 25838379, 26789594, 27023846]; MRPL4 (IntAct/CORUM) [PMID 14681386, 14681455, 25838379, 26789594, 27023846]; MRPL40 (IntAct/CORUM) [PMID 14681386, 14681455, 25838379, 26789594, 27023846]; MRPL41 (IntAct/CORUM) [PMID 14681386, 14681455, 25838379, 26789594, 27023846]; MRPL42 (IntAct/CORUM) [PMID 14681386, 14681455, 25838379, 26789594, 27023846]; MRPL43 (IntAct/CORUM) [PMID 14681386, 14681455, 25838379, 26789594, 27023846]; MRPL44 (IntAct/CORUM) [PMID 14681386, 14681455, 25838379, 26789594, 27023846]; MRPL45 (IntAct/CORUM) [PMID 14681386, 14681455, 25838379, 26789594, 27023846]; MRPL46 (IntAct/CORUM) [PMID 14681386, 14681455, 25838379, 26789594, 27023846]; MRPL47 (IntAct/CORUM) [PMID 14681386, 14681455, 25838379, 26789594, 27023846]; MRPL48 (IntAct/CORUM) [PMID 14681386, 14681455, 25838379, 26789594, 27023846]; MRPL49 (IntAct/CORUM) [PMID 14681386, 14681455, 25838379, 26789594, 27023846]; MRPL50 (IntAct/CORUM) [PMID 14681386, 14681455, 25838379, 26789594, 27023846]; MRPL51 (IntAct/CORUM) [PMID 14681386, 14681455, 25838379, 26789594, 27023846]; MRPL52 (IntAct/CORUM) [PMID 14681386, 14681455, 25838379, 26789594, 27023846]; MRPL53 (IntAct/CORUM) [PMID 14681386, 14681455, 25838379, 26789594, 27023846]; MRPL54 (IntAct/CORUM) [PMID 14681386, 14681455, 25838379, 26789594, 27023846]; MRPL55 (IntAct/CORUM) [PMID 14681386, 14681455, 25838379, 26789594, 27023846]; MRPL57 (IntAct) [PMID 14681455, 25838379, 26789594, 27023846].
MRPL11 is in a complex with MRPL58 (IntAct) [PMID 14681455, 25838379, 26789594, 27023846]; MRPL9 (IntAct/CORUM) [PMID 14681386, 14681455, 25838379, 26789594, 27023846]; MRPS10 (CORUM) [PMID 14681386]; MRPS11 (CORUM) [PMID 14681386]; MRPS12 (CORUM) [PMID 14681386]; MRPS14 (CORUM) [PMID 14681386]; MRPS15 (CORUM) [PMID 14681386]; MRPS16 (CORUM) [PMID 14681386]; MRPS17 (CORUM) [PMID 14681386]; MRPS18A (IntAct/CORUM) [PMID 14681386, 14681455, 25838379, 26789594, 27023846]; MRPS18B (CORUM) [PMID 14681386]; MRPS18C (CORUM) [PMID 14681386]; MRPS2 (CORUM) [PMID 14681386]; MRPS21 (CORUM) [PMID 14681386]; MRPS22 (CORUM) [PMID 14681386]; MRPS23 (CORUM) [PMID 14681386]; MRPS24 (CORUM) [PMID 14681386]; MRPS25 (CORUM) [PMID 14681386]; MRPS26 (CORUM) [PMID 14681386]; MRPS27 (CORUM) [PMID 14681386]; MRPS28 (CORUM) [PMID 14681386]; MRPS30 (IntAct/CORUM) [PMID 14681386, 14681455, 25838379, 26789594, 27023846]; MRPS31 (CORUM) [PMID 14681386]; MRPS33 (CORUM) [PMID 14681386]; MRPS34 (CORUM) [PMID 14681386].
MRPL11 is in a complex with MRPS35 (CORUM) [PMID 14681386]; MRPS5 (CORUM) [PMID 14681386]; MRPS6 (CORUM) [PMID 14681386]; MRPS7 (CORUM) [PMID 14681386]; MRPS9 (CORUM) [PMID 14681386].